Gene set: combination
Species: Homo sapiens
Database: Harmonizome dataset GeneRIF Biological Term Annotations
Set type: biological term
Association: gene-biological term associations from literature-supported statements describing functions of genes
Measurement: association by literature curation

Genes (1040):
IFNAR1, SLC6A4, PARP1, ADIPOQ, NUCKS1, PRKAG2, MRE11, PRKAA2, LGALS3, PAX8, IFNB1, KLK1, CYP1A2, EPHX2, IL9R, IRF1, EGF, CYP2B6, TWIST1, ADCYAP1, APOC3, CAPN10, OGG1, PTTG1, TARDBP,
NFE2, EPCAM, CLOCK, PDGFRA, FTO, TNFSF11, CYTL1, RUNX1, TCF7L2, DRD4, F7, S100A7, CCL18, IL1A, ABCC10, ACE, KLK8, MIR125B1, UBE2C, MAP2K2, CD46, TSHR, MAFK, CDKN1C, KRT20,
MIR191, SDHB, CHD7, CSNK2A1, VIP, INPPL1, H2AX, SMARCD3, MIR181C, NPPB, CLEC4M, ADAM17, MSH6, CCNE1, GSTZ1, ITGAX, LMNA, EFNB2, PRSS1, IFNG, KLK6, MST1R, CXCR1, FOXP3, PCARE,
PRAME, CDH13, F2, NAT2, MCM2, THBD, BIN1, FAM167A, SPAG11B, S100A1, NODAL, TPMT, AREG, S100A8, GABPA, TNFSF10, XDH, PIK3CD, TYMP, NCK1, MTOR, ATR, HLA-G, FAS, MIR125A,
SLC39A3, EPHX1, MIR499A, SERPINA5, REG4, SOST, POLA1, FSHB, MAPK7, BACE1, RASGRP2, MIR17, FLT3, CFLAR, COL1A1, HDAC6, DNM1L, CALM1, EGR1, RS1, FOXM1, FCER1G, MIR217, MMP1, IGFBP3,
NR1I2, SLC5A5, TLR4, SCN9A, DLL4, CYP21A2, PIK3CG, NEWENTRY, ART3, DTYMK, CASP9, CD74, CASP6, BRIP1, ACE2, HMGB1, FABP1, KIR2DS2, IL1B, FLT1, FCER2, CMTM4, JUP, BAK1, CEACAM6,
CD38, SIRT1, BBC3, TRPM8, MYCN, AMH, APPL2, MAPK1, FLT4, MAPK8, CMTM5, CD14, EDN1, HAMP, RPS6KA1, PCDH15, DMKN, IFNGR2, EPB41L3, RASA1, MIR190A, MCM10, ACADS, UCP2, TEX101,
AOC3, NFE2L2, TNKS, MAOB, XPO1, SHOX2, CYCS, FCGR3A, SCD, APC, NFATC1, PRKN, CD68, XRCC1, MUC16, DIO2, CXCL12, HSPA4, FXYD5, SET, APOE, ANO1, DFFA, IL10, TPM2,
PRF1, VDR, IRF7, IL33R, ATP7B, ATM, ITGAM, BDNF, ITGB2, AIRE, FFAR4, GTF2H4, GLI1, ATP2B4, LHX3, PSIP1, TGFB3, DAG1, DCK, NPM1, MGAT1, CKAP4, GSTP1, GGT1, FOXO1,
SIGMAR1, CMTM3, LTF, CASP8, TNNI3, MBL2, CYP2D6, IGHG1, ABCG2, BMI1, CTLA4, GMNN, GLS2, LAMC2, SKP2, RAX, POU2F1, RUVBL1, AKT1, ITGA9, ITGA2, CCND1, TBXAS1, TXNIP, MAPT,
SNAI1, INPP5D, LTC4S, ITPA, NCOA2, MIR222, IL17F, KIT, RRM1, BLK, PDCD1, RIPK1, NKX2-1, COL4A5, CXCL16, MS4A1, UGT1A, KCNA5, UBP1, HLA-C, RUVBL2, GNRH1, EIF4EBP1, IRF3, SCGB2A1,
TNFSF4, PRM1, VEGFA, ADAMTS13, CCR5, IDO1, RACGAP1, MBD2, IRS2, ADRB1, PMM2, LPCAT1, CD24, CADM1, PAK1, PPARG, KIR3DS1, IKBKB, PLAUR, MEIS1, VNN1, SMAD4, HMOX1, SNAP25, CST3,
NGFR, GNB3, NAPSA, ACSM1, NMNAT1, CHGA, PROKR1, SMYD2, TCF4, KIR2DL3, SCGB3A1, ANPEP, CACNA1A, HLA-DQB1, SLC6A5, FUT4, CCR8, CXCL8, MEX3C, CACNA1C, PCNA, CHEK2P2, IGH, ITGB1, EFHC1,
CRX, PLAT, ERCC5, VASP, MIR21, WSB1, GPX1, YY1, EPHB6, CAV2, KCNH2, HAP1, CDK6, IGFBP2, NEDD1, KIF2C, XRCC3, RUNX1T1, SERPINA1, PSMD10, ANGPT2, S100A6, RAD51, CHUK, SSTR1,
CCR2, HLA-DQA1, CYP3A4, ALKBH2, MPO, TP63, MYBBP1A, SMAD2, RNU6-1, SERPINB3, TAS2R38, MDM2, GPBAR1, KISS1, CYP1B1, EMD, FCGR3B, IPO5, TXNRD2, AKR1B10, REST, SLC6A8, DDIT3, CDT1, PSEN1,
TFAP2C, PCA3, IL4R, KITLG, SCLY, IL17A, ABCB1, KRT5, IL1RN, KLK5, AGR2, HLA-B, AR, FCGR1A, NR3C1, TRIM2, CTBP2, TLR8, CD151, MKI67, ERCC1, F2RL3, CCL5, KPNA3, CSF1,
RGS5, BCR, ABCC1, MYC, SPHK1, NOD2, MIR200A, PRM2, ITGB3, SPARC, THAP1, MTR, SLC7A5, GJA1, LEPR, KIR3DL1, PIK3CA, SMAD7, ATP2A1, APOA5, SOD2, PTGS2, MAFG, PON2, SERPINE1,
BRS3, YWHAH, FANCA, AKR1C1, IL15, IL2RA, KDR, RUNX3, ADD1, AURKB, VWF, GHSR, P2RX7, CYP19A1, RHAG, MITF, MIR149, ACTA2, NSMF, BRCA1, GSTM1, GDF15, SREBF2, CD69, GBA1,
MTHFR, ATOH1, PBX2, CD244, UGT1A1, ABCA2, KRAS, L1CAM, CASP8AP2, VIM, CXCR4, ADRA2A, CDK2AP1, ERBB2, NOG, CEACAM1, TIRAP, SOD1, MED12, TERT, PROM1, MIR146A, KLF6, B2M, IFNA1,
CDK2, CREBBP, FRS2, FOXO3, MME, SNCA, FCER1A, F2R, A2M, MAPK3, REN, EP300, BIRC5, KLK3, NEUROD1, FSHR, NF2, GH1, CHRNA3, SRC, DPPA4, DCC, AGTR1, TPM3, APEX1,
LIPH, SHH, RNF216, SLC6A3, LDHA, TIMP2, CTNNB1, CFH, IL13RA1, AKR1C2, GPR132, MICA, IGF1R, CCL11, DSP, EZH2, NRAS, CEACAM5, CCL17, TLR7, JUN, ALDH1A1, PITX2, GSTT1, IDE,
NAA10, PTEN, PINK1, KCNJ5, HIF1A, CA6, SLC9A3, STAT4, LIPE, WFDC2, APOB, BMP6, CCR7, SP1, SLCO2A1, ERG, SHBG, CCL2, BCL6, CHAT, CDK4, DHCR7, CTSK, FGL1, HDAC4,
RRM2B, SELP, CYP11B2, EIF2AK2, SDHD, CLDN8, RXRG, THPO, NRP1, ENG, LCN2, HSPA5, TNFSF9, HRAS, PROK1, MAPK14, ATOH7, MTDH, SLC30A8, CDKN2A, ELF1, SNX27, GRK2, MUC1, ODC1,
IL1R1, KIF11, IGF2BP3, PDX1, SPINK1, ERCC3, TNNT2, IL5, YAP1, EFNB1, ABL1, PROKR2, IL24, SATB2, MIR196A2, MGMT, RARB, C3, PPP1R15A, LIPA, CHPF2, TP53, PTK2, ESR2, CGB5,
ASAH1, SACK1A, TF, ANGPT1, CHEK1, ADRB3, IGF1, ABCC4, ESR1, KLF4, INPP4B, RALBP1, IL17RA, REPS2, IGF2R, TLR9, NME1, TIMP1, CYP2C19, NET1, ACTN3, GPC3, IGF2, HOXA1, POU5F1,
PAX2, DIABLO, KISS1R, CLPTM1L, CITED2, LEP, HMGB2, RHOG, FLG, LTA, AFP, F3, LUM, CD209, ENO2, PGR, PROZ, UGT1A6, RHOF, APPL1, CTSL, NUDCD1, SMAD3, HPGD, INSIG2,
RCOR1, GSTA1, ARMS2, HSP90AA1, EGFR, LSM11, IL27, TP73, PIGA, HGF, TSPY1, KIR2DS1, HOXA4, NANOG, LIG4, ORMDL3, APOA1, DUOX2, XIAP, HLA-A, MIA, KRT7, TP53AIP1, PROCR, IL23R,
BRAF, OTUD4, ADAR, CYP17A1, GDNF, RETN, ABI1, LITAF, SCGB1A1, TNC, PLAU, IFNL3, HLX, THBS1, HBA2, ADA, SFRP2, DCLK1, VCAN, EPHB3, CDH1, RFTN1, ACP1, CD40LG, RREB1,
PTPN11, ECE1, ANKRD11, CSF2, KLK13, KIR2DL1, CDC6, HOXB4, TGFB1, YBX1, MLH1, GLO1, DEFA4, LIF, IMP3, ZPBP2, LDLR, TSLP, CMTM2, JAK1, CRP, KRT10, TJP1, MUC5AC, LARP7,
HLA-DRB1, CTSD, MMP9, NAT1, CARD11, GATA3, F8, RGS16, ARRB2, IFNGR1, CNNM4, TMTC1, KLK2, TRIM22, SLC2A1, BTBD3, MEP1A, DMD, IL2, SIX6, MX2, CD27, YWHAZ, PNLIP, BMP2,
WEE1, PTPN22, S100B, F9, PSMB11, CYP24A1, FABP3, PML, DNAJB2, PRKAB1, EDNRA, ITLN1, CAV1, ERCC2, ERBB3, CMTM6, HFE, MIF, GNAS, ITGAL, NRG1, P2RX1, NOD1, RAD17, CYP1A1,
POLG, STAT5A, CASP3, SPP1, SLC19A1, HDAC2, GNAI1, FKBP5, GUSB, FGF2, FMR1, TOP1, HSD17B4, SCN4A, CLDN1, CDKN1A, MYBPC3, SLC29A1, SIRT6, CRTC1, S100A9, GCK, MAP2K7, GRN, CNMD,
FGFR1, INSR, MGAT5, GATA4, XRCC4, GRB7, CFB, FGFR3, MC4R, SUN1, P2RY11, CBS, IL13, IL4, SCN5A, KCNA1, CXCL10, NOS3, KIF6, FLT3LG, ACHE, VEGFC, TFAP2B, SOX2, SPAG16,
CD3D, CHKA, CX3CL1, IL6, BBS4, CD3G, EIF2A, CYP2E1, CETP, TMTC2, LIPC, GRIA1, THRB, GSTM2, FTL, RET, VCP, MIR16-1, TLR2, VKORC1, APOBEC3H, DLC1, TNFRSF11B, SCGB2A2, ITGAV,
MIR34B, GSDMB, EGFL7, SH2D1A, CTSB, MDM4, NF1, BRCA2, NQO1, MIR377, PADI4, SCRG1, ASXL1, CMTM8, SHOX, NCOA3, HNF1A, ADCYAP1R1, FCGR2A, KLK7, SLCO1C1, SP110, CD34, MAOA, CCND2,
GCH1, ADH1C, MIR375, KLK10, UPK2, CEP250, CD81, FMO3, HNF4A, ACKR3, NFKB1, MAP3K14, IFNA2, AGT, MYH9, TYMS, CGB3, PRKAR2B, CDC42, PPARA, IDH2, NOTCH1, BCL2, IDH1, COL4A3,
ADRA2B, BAX, KLK14, TNFRSF8, HSF1, XPC, HRG, CMTM1, PTN, HSPA1A, HSPB1, PTGES, TMPO, IL10RB, KIR2DL2, HTR1A, DNMT1, MMP14, DPP4, VCAM1, BAALC, MIR221, HPSE, MIR95, CA9,
IL10RA, RAF1, AMACR, SELL, MSH2, PSMA3, ADH1B, AGTR2, FGF23, PLA2G7, IL12B, ADAM12, ICAM1, CHRNA5, CLDN5, ATP2A2, CMTM7, PPARGC1A, GUCY1A2, FAF1, PPARGC1B, F5, KRT19, FSCN1, TNFRSF10B,
UPF1, BCL2L1, MET, JAK2, MAP2K1, MCL1, PDGFB, MMP3, CD44, MMP2, HOXB7, HSPE1, DCN, APP, WFS1, ALDH2, CA12, BTK, CD226, IRS1, IAPP, CCL1, NEDD4, RPA1, NR4A1,
IL22, ADGRG1, TRPA1, CHEK2, NES, CYP2A6, OLR1, TBXT, PSCA, STAT1, IL18, CASP4, NOS2, GSK3B, CASP7, FASLG, PON1, F12, TIMP3, AHR, PMS2, COMT, TGFBI, BCL2L11, ITGA3,
EIF2B5, PNKP, OXTR, AURKA, HMBS, ELK1, XAF1, HLA-E, MSLN, ADM, EPOR, CRLF2, COL3A1, CRYGD, BPTF, CDKN1B, SPI1, STAT6, LGALS1, PAPPA, STMN1, ADRB2, IL17RC, WT1, TFR2,
PTGES3, CYP2C9, GOLM1, RB1, RPGR, CFTR, MAL, RASEF, TBP, TNF, STAT3, CTBP1, REG1A, PLK1, BAMBI
